Gene list: utricle
Species: Danio rerio
Database: FishEnrichr library Phenotype GeneRIF Predicted zscore
Set type: genes predicted for the term from their co-expression with genes already linked to it

Genes (33):
cib2, osbpl2b, myo6b, clrn1, six1b, tbx16, pax2a, gfi1ab, fgf10b, tmc1, rbm24a, kcng4b, vox, bmp7a, otol1a, atoh1a, snw1, dkc1, pcsk5a, pnrc2, elovl4b, aldh1a3, tmc2a, otomp, kremen1,
s100s, fgf10a, gdf6a, sfrp1a, atp2b1a, slc17a8, asb11, gfi1aa
